# VC4

Organism: Caenorhabditis elegans
Source: Alliance of Genome Resources curated wild-type expression

Hermaphrodite specific ventral cord motor neuron innervates vulval muscles and ventral body muscles

Genes expressed here (46):
- dsh-1 (DiSHevelled related): (Nematoda Life Stage, in situ reporter) PMID:21912529
- ceh-38 (Homeobox protein ceh-38;One cut domain family member): (L4 larva Ce, in situ reporter) PMID:32814896
- lin-39 (Homeobox protein lin-39): (Nematoda Life Stage, in situ reporter) PMID:35226663; (L4 larva Ce, in situ reporter) PMID:32814896
- acr-14 (AcetylCholine Receptor): (Nematoda Life Stage, in situ reporter) PMID:15780142; (Nematoda Life Stage, in situ reporter) PMID:17612406
- vang-1 (Vang-like protein): (Nematoda Life Stage, in situ reporter) PMID:21912529
- ceh-58 (Homeobox domain-containing protein): (L4 larva Ce, expression assay) PMID:32814896
- ptps-1 (Putative 6-pyruvoyl tetrahydrobiopterin synthase): (Nematoda Life Stage, in situ reporter) PMID:24353061; (Nematoda Life Stage, in situ reporter) PMID:25808955
- lin-11 (Protein lin-11): (Nematoda Life Stage, in situ reporter) PMID:17237514; (Nematoda Life Stage, in situ reporter) PMID:24185352; 1 more
- zag-1 (Zinc finger E-box-binding homeobox protein zag-1): (L4 larva Ce, in situ reporter) PMID:32814896
- fkh-8 (Forkhead box protein pes-1): (newly molted young adult hermaphrodite Ce, in situ reporter) PMID:37449480
- ceh-48 (One cut domain family member): (L4 larva Ce, in situ reporter) PMID:32814896
- ceh-44 (Homeobox protein cut-like ceh-44): (L4 larva Ce, expression assay) PMID:32814896
- cca-1 (Voltage-dependent T-type calcium channel subunit alpha): (Nematoda Life Stage, in situ reporter) PMID:28165324
- nhr-60 (Nuclear hormone receptor family member nhr-60): (Nematoda Life Stage, in situ reporter) PMID:17579999
- fntb-1 (Protein farnesyltransferase subunit beta): (Nematoda Life Stage, in situ reporter) PMID:27300162; (L4 larva Ce, in situ reporter) PMID:27300162
- gon-1 (A disintegrin and metalloproteinase with thrombospondin motifs gon-1;Peptidase M12B domain-containing protein): (adult Ce, in situ reporter) PMID:26218657
- cat-1 (Major facilitator superfamily (MFS) profile domain-containing protein): (Nematoda Life Stage, in situ reporter) PMID:19343207; (Nematoda Life Stage, immunohistochemistry) PMID:9870940
- lin-41 (Protein lin-41): (Nematoda Life Stage, expression assay) PMID:35622497
- plr-1 (putative E3 ubiquitin-protein ligase plr-1): (Nematoda Life Stage, in situ reporter) PMID:25448694
- nsy-7 (Transcription factor nsy-7): (L4 larva Ce, in situ reporter) PMID:32814896
- pag-3 (Zinc finger protein GFI1 homolog pag-3): (Nematoda Life Stage, immunohistochemistry) PMID:11923211
- exc-7 (RRM domain-containing protein): (newly molted young adult hermaphrodite Ce, expression assay) PMID:32550450
- ptc-3 (Protein patched homolog 3): (Nematoda Life Stage, in situ reporter) PMID:21215260
- coq-8 (Atypical kinase coq-8, mitochondrial): (Nematoda Life Stage, in situ reporter) PMID:16412698
- cdh-3 (Cadherin-3): (Nematoda Life Stage, in situ reporter) PMID:9012534
- grk-2 (G protein-coupled receptor kinase 2): (Nematoda Life Stage, in situ reporter) PMID:28213524
- flp-11 (SPLDEEDFAPESPLQ-amide): (Nematoda Life Stage, in situ reporter) PMID:28384151
- ida-1 (Receptor-type tyrosine-protein phosphatase-like ida-1): (Nematoda Life Stage, in situ reporter) PMID:15180830
- prkl-1 (LIM zinc-binding domain-containing protein): (Nematoda Life Stage, in situ reporter) PMID:21912529
- ceh-89 (Homeodomain-only protein): (L4 larva Ce, expression assay) PMID:32814896
- ceh-30 (Homeobox protein ceh-30): (L4 larva Ce, in situ reporter) PMID:32814896
- kcnl-1 (Calmodulin-binding domain-containing protein): (Nematoda Life Stage, expression assay) PMID:33536214
- ceh-41 (Homeobox domain-containing protein): (L4 larva Ce, in situ reporter) PMID:32814896
- mab-5 (Homeobox protein mab-5): (L4 larva Ce, in situ reporter) PMID:32814896; (Nematoda Life Stage, in situ reporter) PMID:35226663
- nlp-7 (Neuropeptide-like protein 7): (Nematoda Life Stage, in situ reporter) PMID:28384151
- ceh-74 (Homeobox domain-containing protein): (L4 larva Ce, in situ reporter) PMID:32814896
- ceh-39 (Homeobox protein ceh-39): (L4 larva Ce, in situ reporter) PMID:32814896
- top-1 (DNA topoisomerase 1): (Nematoda Life Stage, in situ reporter) PMID:22452997
- ceh-20 (Homeobox protein ceh-20): (L4 larva Ce, expression assay) PMID:32814896
- unc-17 (Vesicular acetylcholine transporter unc-17): (Nematoda Life Stage, in situ reporter) PMID:26705699
- ceh-82 (Homeobox domain-containing protein): (L4 larva Ce, in situ reporter) PMID:32814896
- unc-62 (Homeobox protein unc-62): (L4 larva Ce, in situ reporter) PMID:32814896
- ceh-21 (Homeobox protein ceh-21): (L4 larva Ce, in situ reporter) PMID:32814896
- ceh-100 (Homeobox domain-containing protein): (L4 larva Ce, expression assay) PMID:32814896
- unc-4 (Homeobox protein unc-4): (L4 larva Ce, expression assay) PMID:32814896; (Nematoda Life Stage, in situ reporter) PMID:24348272
- ceh-88 (Homeobox domain-containing protein): (L4 larva Ce, in situ reporter) PMID:32814896

Identifier: WBbt:0004617
Parent terms: is a VC neuron; is a serotonergic neuron
